# osseus spiral lamina

Organism: Mus musculus
Source: Alliance of Genome Resources curated wild-type expression
Aspect: anatomical structure

Genes expressed here (10):
- Btd (biotinidase): (TS28, immunohistochemistry) PMID:16107307
- Dio2 (deiodinase, iodothyronine, type II): (TS27, RNA in situ) PMID:21878515; (TS28, RNA in situ) PMID:19095741; 1 more
- Lrig2 (leucine-rich repeats and immunoglobulin-like domains 2): (TS28, knock-in reporter) PMID:24086156
- Mir182 (microRNA 182): (TS28, RNA in situ) PMID:19602392
- Mir183 (microRNA 183): (TS28, RNA in situ) PMID:19602392
- Mir96 (microRNA 96): (TS28, RNA in situ) PMID:19602392
- Slco1c1 (solute carrier organic anion transporter family, member 1c1): (TS28, RNA in situ) PMID:21878515; (TS28, immunohistochemistry) PMID:21878515
- Sox2 (SRY (sex determining region Y)-box 2): (TS27, immunohistochemistry) PMID:37663645
- Tmprss3 (transmembrane protease, serine 3): (TS27, RNA in situ) PMID:37663645; (TS28, RNA in situ) PMID:37663645
- Tubb3 (tubulin, beta 3 class III): (TS28, immunohistochemistry) PMID:25451728

Identifier: EMAPA:35622
Parent terms: part of osseus cochlea
